Organism: Homo sapiens
Source: Enrichr library DisGeNET
Set type: genes associated with a disease
Resource: https://www.disgenet.org

Genes (12):
SIX1, HTR2A, OFCC1, ECT2, PRKCI, PROM1, BRCA1, CD24, SNAP25, VIM, MAP2K7, DNAJC13

Set: Behavioral tic
